Rangifer tarandus: curated Gene Ontology annotations
Source: UniProt-GOA
Evidence codes: ISS sequence or structural similarity

NADH dehydrogenase (ubiquinone) activity (molecular function, GO:0008137)
- MT-ND4L (NADH-ubiquinone oxidoreductase chain 4L): enables, ISS

nitrite reductase activity (molecular function, GO:0098809)
- MB (Myoglobin): enables, ISS

oxygen carrier activity (molecular function, GO:0005344)
- MB: enables, ISS

peroxidase activity (molecular function, GO:0004601)
- MB: enables, ISS

mitochondrial inner membrane (cellular component, GO:0005743)
- MT-ND4L: located in, ISS

plasma membrane (cellular component, GO:0005886)
- MC1R (Melanocyte-stimulating hormone receptor): located in, ISS

respiratory chain complex I (cellular component, GO:0045271)
- MT-ND4L: part of, ISS

sarcoplasm (cellular component, GO:0016528)
- MB: located in, ISS

removal of superoxide radicals (biological process, GO:0019430)
- MB: involved in, ISS
